GO term: protein localization to site of double-strand break
Species: Rattus norvegicus
Database: Gene Ontology annotations
Description: Any process in which a protein is transported to, or maintained at, a region of a chromosome at which a DNA double-strand break has occurred.
Identifier: GO:1990166
Synonyms: protein localisation to site of double-strand break; protein localization to double-strand break site; protein localization to site of DSB
Parent terms: is a protein localization to chromosome
Aspect: biological process
Evidence codes: IBA biological aspect of ancestor; IEA electronic annotation; ISO sequence orthology; ISS sequence or structural similarity

Genes annotated directly (5):
- Nbn (nibrin): involved in, ISS; ISO
- Parp3 (poly (ADP-ribose) polymerase family, member 3): acts upstream of or within, ISO
- Rhno1 (RAD9-HUS1-RAD1 interacting nuclear orphan 1): involved in, ISS
- Mdc1 (mediator of DNA damage checkpoint 1): involved in, ISS; ISO
- Htatsf1 (HIV-1 Tat specific factor 1): involved in, IBA; IEA; ISO

Genes annotated directly: involved in, ISO (27):
- Cyren (cell cycle regulator of NHEJ)
- Sirt6 (sirtuin 6)
- LOC100910554 (histone H2A type 1-like)
- H2ac12 (H2A clustered histone 12)
- hist1h2ail2 (histone cluster 1, H2ai-like2)
- H2ac1 (H2A clustered histone 1)
- Hist1h2ac (histone cluster 1 H2A family member C)
- H2ax (H2A.X variant histone)
- H2ac4 (H2A clustered histone 4)
- Hist1h2ai (histone cluster 1, H2ai)
- Hist1h2al1 (histone cluster 1 H2A family like 1)
- H2ac18 (H2A clustered histone 18)
- Slf1 (SMC5/6 complex localization factor 1)
- H2ac21 (H2A clustered histone 21)
- H2ac23 (H2A clustered histone 23)
- Hist1h2ah (histone cluster 1 H2A family member H)
- Iffo1 (intermediate filament family orphan 1)
- Rpa1 (replication protein A1)
- Hist2h2aa2 (histone cluster 2 H2A family member A2)
- H2ac25 (H2A clustered histone 25)
- H2aj (H2A.J histone)
- H2ac10 (H2A clustered histone 10)
- Tp53bp1 (tumor protein p53 binding protein 1)
- Brme1 (break repair meiotic recombinase recruitment factor 1)
- H2ac20 (H2A clustered histone 20)
- Hist1h2af (histone cluster 1 H2A family member F)
- Hist1h2an (histone cluster 1, H2an)

Genes annotated directly: involved in, IEA; ISO (4):
- Rad17 (RAD17 checkpoint clamp loader component)
- Slf2 (SMC5/6 complex localization factor 2)
- Topbp1 (DNA topoisomerase II binding protein 1)
- Xrcc4 (X-ray repair cross complementing 4)
